Organism: Homo sapiens
Source: HGNC gene groups

Members (3):
- MIR135A2
- MIR135A1
- MIR135B

Gene group: MicroRNA MIR135 family (MIR135)
The miR-135 microRNA precursor is a small non-coding RNA that is involved in regulating gene expression. It has been shown to be expressed in human, mouse and rat. miR-135 has now been predicted or experimentally confirmed in a wide range of vertebrate species (MIPF0000028). Precursor microRNAs are ~70 nucleotides in length and are processed by the Dicer enzyme to produce the shorter 21-24 nucleotide mature sequence. In this case the mature sequence is excised from the 5' arm of the hairpin. References: PMID:24952960.
Identifier: HGNC group 1757
Parent terms: subgroup of MicroRNAs (MIR)
